Organism: Candida albicans SC5314
Source: Gene Ontology annotations
Aspect: molecular function
Evidence codes: IBA biological aspect of ancestor

Genes annotated directly (1):
- CAALFM_C206200CA (GTPase): enables, IBA

GO term: mitochondrial ribosome binding
Binding to a mitochondrial ribosome.
Identifier: GO:0097177
Parent terms: is a ribosome binding
